Gene set: oocyte morphology variant WBPhenotype:0001260
Species: Caenorhabditis elegans
Database: WormEnrichr library Phenotypes WormBase 2018
Set type: genes associated with a phenotype

Genes (352):
dars-1, wee-1.3, oops-1, ykt-6, ggtb-1, copb-1, lin-3, cct-6, pfd-2, pes-8, sna-3, efr-3, uaf-1, vha-13, tomm-40, vha-4, cfim-2, rps-3, air-1, rpb-11, syf-3, mfsd-13.2, snr-2, csn-2, uri-1,
hrpr-1, npp-7, bckd-1B, evl-1, E02H9.3, arf-1, F10E7.3, gna-2, erfa-3, szy-4, sap-49, evl-2, sec-61.A, rsp-8, rpn-10, tkr-3, pab-1, mrg-1, rbmx-2, cct-4, rps-24, mog-7, eef-2, cct-1, C37C3.2,
sec-24.1, syx-5, orai-1, hrpa-1, vha-9, arl-5, rab-18, sluh-7, vha-12, cct-5, plk-1, rnp-6, rps-17, cct-8, dgtr-1, srpa-68, rab-1, prp-19, patr-1, prp-8, ufd-2, copb-2, iff-1, nud-1, byn-1,
rbm-22, rpt-5, spe-26, lsm-5, dhc-1, rpsa-1, atp-4, gfat-2, hrpu-1, cyn-4, stip-1, snu-23, fos-1, ani-2, vha-1, cgh-1, E03H4.8, fdps-1, eif-3.D, mtr-4, prp-21, snu-66, Y65B4A.8, gst-25, nars-1,
pat-4, F29G6.1, T26G10.1, hil-7, taf-12, syx-4, Y32G9B.1, rps-6, ccm-3, eif-2Bdelta, hmgr-1, eif-3.B, evl-8, erm-1, tba-1, pas-3, isy-1, ifet-1, K01G5.10, evl-9, sqv-2, cyn-15, plc-3, ppk-1, pas-5,
div-1, rps-28, ifg-1, yju-2, sptf-3, unc-37, evl-4, bir-1, lin-45, pod-1, F38A1.8, plrg-1, cyk-4, rnf-113, evl-6, pho-1, hsp-4, rpt-3, fars-1, algn-2, snrp-200, ooc-4, let-418, emb-9, hars-1,
sec-23, hsp-90, rps-18, pad-1, sar-1, vha-10, cars-2, cct-2, noah-2, ran-1, lpd-2, hsp-1, rpc-25, abcf-1, cap-1, ZK686.3, ttr-14, atp-1, gck-1, cus-2, tcer-1, rps-16, snr-1, rnr-2, rab-11.1,
sqv-3, copa-1, prp-18, sqv-8, skp-1, plc-1, rps-11, imb-3, smgl-1, eif-1, cytb-5.2, vha-19, rps-14, atln-1, fnta-1, tat-5, evl-14, rpl-23A.2, lmn-1, mrpl-40, rab-6.2, pars-1, rme-2, uba-1, uaf-2,
tpxl-1, copz-1, lev-11, evl-17, rnp-5, F01G10.9, dss-1, rpb-2, npp-10, F40G12.9, snap-29, nex-3, noca-1, gld-1, spe-15, fbf-1, ints-4, prp-4, top-3A, zmp-2, rps-13, perm-2, copg-1, ego-1, unc-45,
rpn-7, apb-1, gei-4, tads-1, rike-1, kin-18, paa-1, sqv-1, pat-10, cct-7, prp-9, lars-1, nhr-6, lnkn-1, cmtr-1, ubq-1, Y51A2A.4, sqv-4, rho-1, F37C12.14, vha-8, snap-1, evl-12, glp-4, cdk-1,
atad-3, sup-40, ccf-1, sfa-1, larp-1, eftu-2, ddx-23, sli-3, tbg-1, spcs-2, sqv-6, cars-1, copd-1, pat-3, sqv-7, ndab-2, mog-5, nmt-1, F59E12.17, atp-3, rpl-36, rpc-2, let-765, F21D5.7, rplp-0,
rga-3, pas-4, arf-5, mup-2, ndub-10, prp-31, cyk-3, agef-1, lpd-5, emb-8, T07A9.14, bud-31, evl-16, snr-6, cacn-1, lin-41, D1046.18, pigb-1, hsp-6, rps-21, sec-12, osgn-1, ddb-1, rog-1, kin-19,
dyn-1, T01C3.11, sam-4, ddx-15, sftb-1, vps-45, C47G2.3, oma-1, pbs-1, mog-3, mog-2, C49A9.9, src-2, fbf-2, nsf-1, vha-14, Y57E12AL.6, teg-4, gld-2, F49C12.12, vbh-1, mog-4, K09E4.1, syf-2, rps-2,
ncbp-2, rps-29, pbs-2, eif-2gamma, dxbp-1, eif-3.E, evl-23, rps-12, F59C6.12, dvc-1, cra-1, sly-1, gld-3, rpt-1, rpt-4, vha-2, let-2, mrps-10, prp-17, act-5, col-131, hmgs-1, vha-16, rnp-2, unc-64,
gut-2, eif-4A3
